Organism: Homo sapiens
Source: DisGeNET, all sources
Class: Disease or Syndrome

Score 0.3 or more (3):
PLCE1, MICB, CLEC5A

Score 0.1 to 0.3 (2):
RP1, RBFOX1

Score below 0.1, mostly text-mined (13):
CMA1, HLA-A, IFNA1, IFNA13, IL1B, IL1R1, IL1RN, PLCB4, PLG, TNF, TPSAB1, VEGFA, TPSB2

Disease: Dengue Shock Syndrome
UMLS: C0376300
